Organism: Danio rerio
Source: ZFIN single-gene phenotypes, by affected structure or process
Aspect: biological process

Genes whose perturbation gives this phenotype (5):
- boc (BOC cell adhesion associated, oncogene regulated): (process quality) boc<ty54z/ty54z> ZDB-PUB-101201-47; (process quality) WT + MO1-boc ZDB-PUB-101201-47
- col19a1 (collagen, type XIX, alpha 1): (arrested) AB + MO2-col19a1 ZDB-PUB-101201-11; (arrested) col19a1<b393/b393> (AB) ZDB-PUB-101201-11
- cxcr4b (C-X-C motif chemokine receptor 4b): (disrupted) cxcr4b<t26035/t26035> ZDB-PUB-070614-23
- hnrnpr (heterogeneous nuclear ribonucleoprotein R): (decreased process quality) WT + MO1-hnrnpr ZDB-PUB-100223-48
- tot: (decreased process quality) tot<p5THBD/p5THBD> ZDB-PUB-130201-23

Phenotype: axon extension involved in axon guidance
The long distance growth of a single cell process, that is involved in the migration of an axon growth cone, where the migration is directed to a specific target site by a combination of attractive and repulsive cues.
Identifier: GO:0048846
Parent terms: is a axon extension; part of axon guidance
